# positive regulation of activation-induced cell death of T cells

Organism: Mus musculus
Source: Gene Ontology annotations
Aspect: biological process
Evidence codes: IDA direct assay; IMP mutant phenotype

Any process that activates or increases the frequency, rate or extent of activation-induced cell death of T cells.

Genes annotated directly (2):
- Cd47 (CD47 antigen (Rh-related antigen, integrin-associated signal transducer)): involved in, IMP (has input Fas) PMID:15917238
- Tgfb2 (transforming growth factor, beta 2): acts upstream of or within, IDA (positively regulates activation-induced cell death of T cells) PMID:8206089

Identifier: GO:0070237
Synonyms: positive regulation of activation-induced cell death of T lymphocytes; positive regulation of activation-induced cell death of T-cells; positive regulation of activation-induced cell death of T-lymphocytes; up regulation of activation-induced cell death of T cells; up-regulation of activation-induced cell death of T cells; upregulation of activation-induced cell death of T cells
Parent terms: is a positive regulation of immune system process; is a positive regulation of T cell apoptotic process; is a regulation of activation-induced cell death of T cells
Regulates: positively regulates activation-induced cell death of T cells
